endoderm formation
Rattus norvegicus, Gene Ontology annotations

The formation of the endoderm during gastrulation.

Identifier: GO:0001706
Parent terms: is a formation of primary germ layer; part of endoderm development
Child terms with annotated genes: endodermal cell differentiation (42)
Aspect: biological process
Evidence codes: IBA biological aspect of ancestor; IEA electronic annotation; ISO sequence orthology; ISS sequence or structural similarity

Genes annotated directly (7):
- Dusp1 (dual specificity phosphatase 1): involved in, IBA
- Dusp4 (dual specificity phosphatase 4): involved in, IBA
- Eomes (eomesodermin): acts upstream of or within, ISO | involved in, IEA; ISO
- Sox17 (SRY-box transcription factor 17): involved in, IBA; IEA; ISO
- Dusp5 (dual specificity phosphatase 5): involved in, IBA
- Sox7 (SRY-box transcription factor 7): involved in, IEA; ISO
- Lhx1 (LIM homeobox 1): acts upstream of or within, ISO | involved in, ISS

Genes annotated directly: acts upstream of or within, ISO (7):
Gata4, Mixl1, Tnrc6c, Nog, Ctnnb1, Dkk1, Smad2

Further genes annotated to more specific terms (38):
Brd3 Cdc73 Col11a1 Col12a1 Col4a2 Col6a1 Col7a1 Col8a1 Ctr9 Fn1 Gata6 Hmga2 Hnf1b Hsbp1 Inhba Itga4 Itga5 Itga7 Itgav Itgb2 Itgb5 Lama3 Lamb1 Lamb3 Leo1
Mmp14 Mmp15 Mmp2 Mmp8 Mmp9 Nanog Nodal Paf1 Pou5f1 Rtf1 Setd2 Sox2 Vtn
